Organism: Aspergillus nidulans FGSC A4
Source: Gene Ontology annotations
Aspect: biological process
Evidence codes: IEA electronic annotation; IMP mutant phenotype

Genes annotated directly (2):
- ANIA_05660 (protein wscA): acts upstream of or within, IMP PMID:21926329
- pkcA (protein kinase C pkcA): involved in, IEA

Further genes annotated to more specific terms (62):
ANIA_00393, ANIA_01335, ANIA_00933, ANIA_08846, ANIA_05656, ANIA_05011, ANIA_11152, ANIA_03053, acnA, ANIA_05213, ANIA_04248, ANIA_00673, ANIA_01332, cch1, utr2, ANIA_07511, exg1, pmr1, chsC, ANIA_03321, ANIA_08947, ANIA_06948, ANIA_08421, ANIA_03112, pmt4,
ANIA_03049, pmt2, pkaA, ireA, ANIA_05674, nudC, ANIA_02707, csmA, ANIA_05788, ANIA_07871, exgB, pmcA, ANIA_06487, gel1, ANIA_03730, cwh41, ags1, ANIA_05834, ANIA_01573, cnaA, glfB, csmB, gel2, ANIA_03729, rhoA,
ANIA_10345, ANIA_02706, ANIA_10779, ANIA_04636, ANIA_08842, sun1, ags2, orlA, ANIA_03914, ANIA_08258, ANIA_03925, ANIA_01331

GO term: fungal-type cell wall organization or biogenesis
A process that results in the biosynthesis of constituent macromolecules, assembly, arrangement of constituent parts, or disassembly of a fungal-type cell wall.
Identifier: GO:0071852
Synonyms: fungal-type cell wall organisation or biogenesis
Parent terms: is a cell wall organization or biogenesis
Child terms with annotated genes: fungal-type cell wall biogenesis (27); fungal-type cell wall organization (47); fungal-type cell wall polysaccharide metabolic process (16)
